Set: Respiratory Electron Transport, ATP Synthesis By Chemiosmotic Coupling, Heat Production By Uncoupling Proteins R-HSA-163200
Species: Homo sapiens
Database: Enrichr library Reactome 2022
Set type: genes taking part in a curated pathway
Resource: https://reactome.org/download-data

Genes (112):
- UQCRC1 (ubiquinol-cytochrome c reductase core protein 1)
- SURF1 (SURF1 cytochrome c oxidase assembly factor)
- NDUFA13 (NADH:ubiquinone oxidoreductase subunit A13)
- COX7B (cytochrome c oxidase subunit 7B)
- NDUFB6 (NADH:ubiquinone oxidoreductase subunit B6)
- PM20D1 (peptidase M20 domain containing 1)
- COX5A (cytochrome c oxidase subunit 5A)
- NDUFAF3 (NADH:ubiquinone oxidoreductase complex assembly factor 3)
- ATP5MC1 (ATP synthase membrane subunit c locus 1)
- ATP5F1D (ATP synthase F1 subunit delta)
- SDHD (succinate dehydrogenase complex subunit D)
- NDUFB10 (NADH:ubiquinone oxidoreductase subunit B10)
- NDUFA8 (NADH:ubiquinone oxidoreductase subunit A8)
- NDUFS3 (NADH:ubiquinone oxidoreductase core subunit S3)
- UCP1 (uncoupling protein 1)
- NDUFB1 (NADH:ubiquinone oxidoreductase subunit B1)
- ATP5F1B (ATP synthase F1 subunit beta)
- UQCRFS1 (ubiquinol-cytochrome c reductase, Rieske iron-sulfur polypeptide 1)
- ATP5ME (ATP synthase membrane subunit e)
- NDUFB5 (NADH:ubiquinone oxidoreductase subunit B5)
- ATP5MF (ATP synthase membrane subunit f)
- ATP5MC2 (ATP synthase membrane subunit c locus 2)
- ETFDH (electron transfer flavoprotein dehydrogenase)
- ATP5PO (ATP synthase peripheral stalk subunit OSCP)
- COX6B1 (cytochrome c oxidase subunit 6B1)
- NDUFB7 (NADH:ubiquinone oxidoreductase subunit B7)
- TMEM126B (transmembrane protein 126B)
- UCP2 (uncoupling protein 2)
- UQCR11 (ubiquinol-cytochrome c reductase, complex III subunit XI)
- COX19 (cytochrome c oxidase assembly factor COX19)
- ATP5F1E (ATP synthase F1 subunit epsilon)
- ATP5F1A (ATP synthase F1 subunit alpha)
- NDUFA3 (NADH:ubiquinone oxidoreductase subunit A3)
- COQ10B (coenzyme Q10B)
- NDUFAF5 (NADH:ubiquinone oxidoreductase complex assembly factor 5)
- ETFA (electron transfer flavoprotein subunit alpha)
- SLC25A14 (solute carrier family 25 member 14)
- NDUFA12 (NADH:ubiquinone oxidoreductase subunit A12)
- TMEM186 (transmembrane protein 186)
- COX5B (cytochrome c oxidase subunit 5B)
- COX14 (cytochrome c oxidase assembly factor COX14)
- ACAD9 (acyl-CoA dehydrogenase family member 9)
- ATP5PF (ATP synthase peripheral stalk subunit F6)
- NDUFA9 (NADH:ubiquinone oxidoreductase subunit A9)
- NDUFA10 (NADH:ubiquinone oxidoreductase subunit A10)
- NDUFB2 (NADH:ubiquinone oxidoreductase subunit B2)
- COX8A (cytochrome c oxidase subunit 8A)
- COX6C (cytochrome c oxidase subunit 6C)
- SCO1 (synthesis of cytochrome C oxidase 1)
- SCO2 (synthesis of cytochrome C oxidase 2)
- ATP5MG (ATP synthase membrane subunit g)
- ATP5PB (ATP synthase peripheral stalk-membrane subunit b)
- LRPPRC (leucine rich pentatricopeptide repeat containing)
- NDUFB9 (NADH:ubiquinone oxidoreductase subunit B9)
- COA1 (cytochrome c oxidase assembly factor 1)
- UQCRB (ubiquinol-cytochrome c reductase binding protein)
- NDUFAF4 (NADH:ubiquinone oxidoreductase complex assembly factor 4)
- ETFB (electron transfer flavoprotein subunit beta)
- TACO1 (translational activator of cytochrome c oxidase I)
- NDUFB3 (NADH:ubiquinone oxidoreductase subunit B3)
- NDUFS4 (NADH:ubiquinone oxidoreductase subunit S4)
- UQCRC2 (ubiquinol-cytochrome c reductase core protein 2)
- NDUFAF1 (NADH:ubiquinone oxidoreductase complex assembly factor 1)
- COX7A2L (cytochrome c oxidase subunit 7A2 like)
- COX6A1 (cytochrome c oxidase subunit 6A1)
- COX7C (cytochrome c oxidase subunit 7C)
- NDUFAF6 (NADH:ubiquinone oxidoreductase complex assembly factor 6)
- CCNI (cyclin I)
- COX20 (cytochrome c oxidase assembly factor COX20)
- COX4I1 (cytochrome c oxidase subunit 4I1)
- NDUFA11 (NADH:ubiquinone oxidoreductase subunit A11)
- NDUFC1 (NADH:ubiquinone oxidoreductase subunit C1)
- COQ10A (coenzyme Q10A)
- NDUFAF2 (NADH:ubiquinone oxidoreductase complex assembly factor 2)
- UQCRH (ubiquinol-cytochrome c reductase hinge protein)
- SDHB (succinate dehydrogenase complex iron sulfur subunit B)
- NDUFS2 (NADH:ubiquinone oxidoreductase core subunit S2)
- ATP5PD (ATP synthase peripheral stalk subunit d)
- NUBPL (NUBP iron-sulfur cluster assembly factor, mitochondrial)
- CYCS (cytochrome c, somatic)
- NDUFA5 (NADH:ubiquinone oxidoreductase subunit A5)
- NDUFA2 (NADH:ubiquinone oxidoreductase subunit A2)
- COX18 (cytochrome c oxidase assembly factor COX18)
- ATP5MC3 (ATP synthase membrane subunit c locus 3)
- NDUFC2 (NADH:ubiquinone oxidoreductase subunit C2)
- NDUFV1 (NADH:ubiquinone oxidoreductase core subunit V1)
- UQCR10 (ubiquinol-cytochrome c reductase, complex III subunit X)
- NDUFA1 (NADH:ubiquinone oxidoreductase subunit A1)
- NDUFV3 (NADH:ubiquinone oxidoreductase subunit V3)
- TIMMDC1 (translocase of inner mitochondrial membrane domain containing 1)
- UCP3 (uncoupling protein 3)
- NDUFAF7 (NADH:ubiquinone oxidoreductase complex assembly factor 7)
- NDUFS1 (NADH:ubiquinone oxidoreductase core subunit S1)
- SLC25A27 (solute carrier family 25 member 27)
- NDUFAB1 (NADH:ubiquinone oxidoreductase subunit AB1)
- NDUFS8 (NADH:ubiquinone oxidoreductase core subunit S8)
- ATP5F1C (ATP synthase F1 subunit gamma)
- NDUFS5 (NADH:ubiquinone oxidoreductase subunit S5)
- COX16 (cytochrome c oxidase assembly factor COX16)
- DMAC2L (distal membrane arm assembly component 2 like)
- SDHA (succinate dehydrogenase complex flavoprotein subunit A)
- ECSIT (ECSIT signaling integrator)
- NDUFV2 (NADH:ubiquinone oxidoreductase core subunit V2)
- NDUFS7 (NADH:ubiquinone oxidoreductase core subunit S7)
- NDUFA6 (NADH:ubiquinone oxidoreductase subunit A6)
- TRAP1 (TNF receptor associated protein 1)
- NDUFS6 (NADH:ubiquinone oxidoreductase subunit S6)
- NDUFB4 (NADH:ubiquinone oxidoreductase subunit B4)
- UQCRQ (ubiquinol-cytochrome c reductase complex III subunit VII)
- NDUFA7 (NADH:ubiquinone oxidoreductase subunit A7)
- NDUFB11 (NADH:ubiquinone oxidoreductase subunit B11)
- NDUFB8 (NADH:ubiquinone oxidoreductase subunit B8)
